Organism: Homo sapiens
Source: DSigDB
Evidence: Therapeutic Target Database

Inhibitor (4):
ADORA2A ADORA1 ADORA3 ADORA2B

Compound: UCS15A
